Disease: X-linked retinoschisis
Species: Homo sapiens
Database: GenCC gene-disease validity submissions
Identifier: MONDO:0010725

Genes (1):
- RS1 (retinoschisin 1): definitive (x-linked, Ambry Genetics); definitive (x-linked, ClinGen) PMID:9326935 PMID:9618178; strong (x-linked, Labcorp Genetics (formerly Invitae)) PMID:9618178 PMID:10234514; definitive (x-linked, Myriad Women's Health); 3 more
